# SPI1 23547873 CHIPSEQ NB4 HUMAN

Organism: Homo sapiens
Source: ChEA3, literature ChIP-seq library
Content: genes bound by the factor in one published ChIP-seq study

Putative targets (3031):
AAAS AACSP1 AAMP AASDHPPT AATF ABCA11P ABCA15P ABCB7 ABCC5 ABCD1 ABCD4 ABCG1 ABHD16B ABI1 ABI3 ABL2 ABLIM1 ABR ABRACL ABRAXAS2 ABT1 ACAA2 ACAD10 ACAP2 ACBD5
ACCS ACP3 ACP6 ACSF2 ACSL1 ACSL3 ACSL5 ACTA2 ACTG2 ACTL6A ACTN4 ACTR1A ACTR2 ACTR3 ACVR1 ACYP2 ADAM10 ADAM28 ADAMTSL5 ADGRD1 ADGRE3 ADGRG3 ADGRG5 ADNP ADORA3
ADPGK-AS1 ADPRM ADPRS ADRB2 ADSL ADSS2 AEBP1 AFG1L AFG2B AFTPH AGA AGGF1 AGPAT1 AGPAT4 AGPS AGTPBP1 AHCY AHCYL1 AHCYL2 AIF1 AIFM1 AIP AKAP10 AKAP11 AKAP7
AKIRIN1 AKIRIN2 AKR1A1 ALAS1 ALCAM ALDH3B1 ALDOA ALG1 ALKBH3 ALKBH8 ALOX5 ALOX5AP AMDHD2 AMIGO2 AMPD2 AMPD3 ANAPC10 ANAPC15 ANAPC5 ANGEL2 ANGPTL2 ANGPTL6 ANKHD1 ANKLE1 ANKLE2
ANKRD13A ANKRD2 ANKRD22 ANKRD24 ANKRD28 ANKRD40 ANKRD42 ANKRD44 ANKS6 ANLN ANO6 ANP32B ANPEP ANTXR2 ANXA1 ANXA4 AOAH AP1B1 AP1S2 AP2A1 AP2M1 AP4E1 APBB1IP APEH APEX2
APH1A APOBEC1 APOBR APOC2 APOC4 APOLD1 APPL1 APPL2 APTR AQP2 AQP3 AQP6 AQR ARAP1 ARAP2 ARAP3 ARF4 ARF6 ARFGEF1 ARHGAP1 ARHGAP12 ARHGAP18 ARHGAP19-SLIT1 ARHGAP22 ARHGAP25
ARHGAP27 ARHGAP30 ARHGAP31 ARHGAP4 ARHGAP9 ARHGDIB ARHGEF2 ARHGEF40 ARID3B ARID4A ARID5A ARL11 ARL2BP ARL5A ARL5C ARL6IP1 ARL6IP4 ARMC5 ARMC9 ARPC1A ARPC1B ARPC2 ARPC3 ARPC4 ARPC5
ARPP19 ARRB1 ARRB2 ARRDC2 ARRDC3-AS1 ARSB ARSG ASB7 ASCC2 ASL ASPHD2 ASTE1 ASXL1 ASXL2 ATAD3B ATAT1 ATCAY ATF1 ATG12 ATG16L2 ATG5 ATG7 ATL1 ATOSA ATP1A1
ATP23 ATP2A3 ATP2C1 ATP5F1E ATP5PD ATP6V0B ATP6V0D1 ATP6V1A ATP6V1D ATP6V1E1 ATP6V1H ATP8B2 ATP8B4 ATXN2L ATXN7L1 ATXN7L3B AUNIP AURKAIP1 AVEN AVIL AVP AXDND1 AZI2 AZIN1 B2M
B3GALT4 B4GALT1 B4GALT6 BABAM2 BACH1 BAG1 BAG4 BAG5 BAG6 BANF1 BATF BBIP1 BBS10 BCAN BCDIN3D BCL11A BCL2A1 BCL2L1 BCL2L11 BDKRB2 BECN1 BET1L BFAR BFSP1 BHLHE40
BHLHE41 BICDL1 BID BIN2 BIRC2 BIRC3 BIRC6 BLCAP BLOC1S5-TXNDC5 BLOC1S6 BMAL2 BMF BMP1 BNC2 BNIP3L BOD1L1 BPI BRCA2 BRD2 BRD3OS BRI3BP BRK1 BROX BRPF1 BRWD1
BSG BSPRY BTBD10 BTBD3 BTF3 BTF3L4 BTG1 BTK BTN2A1 BTN2A3P BTNL8 BUB1B BUD13 BZW1 BZW2 C1D C1QA C1QB C1QC C1RL-AS1 C2CD2 C2CD2L C2CD5 C5AR1 C5AR2
CA11 CA13 CA5BP1 CA8 CAB39 CAGE1 CALCOCO1 CALML4 CAMK1D CAMKK2 CAMKV CAMP CAND1 CAND2 CANT1 CAPN10 CAPN3 CAPZA1 CAPZA2 CARD8 CARD8-AS1 CARD9 CARHSP1 CASC3 CASP2
CASP7 CASP8 CASP8AP2 CAT CBFA2T3 CBL CBR4 CBX3 CBX8 CC2D1B CCAR2 CCDC116 CCDC126 CCDC13 CCDC22 CCDC33 CCDC62 CCDC7 CCDC71 CCDC77 CCDC83 CCDC88B CCL1 CCL24 CCL4
CCM2 CCNB1 CCNDBP1 CCNG1 CCNI CCNL1 CCNT1 CCNT2 CCP110 CCR1 CCR7 CCRL2 CCT4 CCT5 CCT8 CD101 CD14 CD163 CD207 CD22 CD244 CD248 CD27-AS1 CD274 CD300A
CD300C CD300LB CD300LF CD320 CD33 CD37 CD46 CD52 CD53 CD55 CD59 CD68 CD72 CD84 CD86 CD93 CD99L2 CDC14A CDC37L1 CDC40 CDC42 CDC42SE1 CDC5L CDCA5 CDH17
CDHR2 CDK11B CDK19 CDK5RAP3 CDK7 CDK8 CDKL3 CDKN1A CDKN2AIP CDT1 CDYL CEACAM21 CEBPB CEBPE CELF2 CEMIP2 CENPB CENPF CENPO CENPP CENPS-CORT CEP126 CEP135 CEP164 CEP20
CEP350 CEP44 CEP55 CEP63 CEP68 CEP95 CERS6 CES1 CES2 CFAP263 CFAP53 CFD CFLAR-AS1 CFP CGAS CGN CHCHD10 CHCHD2 CHCHD4 CHCHD5 CHD7 CHD8 CHD9 CHEK1 CHEK2
CHGA CHMP1B CHMP2B CHMP4A CHORDC1 CHPF2 CHPT1 CHST11 CHST14 CHURC1-FNTB CIB1 CISD1 CIT CITED2 CIZ1 CKAP2 CKS1B CKS2 CLASRP CLC CLDN12 CLDND1 CLEC10A CLEC11A CLECL1
CLIC1 CLINT1 CLIP1 CLK2 CLNK CLNS1A CLP1 CLTA CLTB CLTC CMAHP CMAS CMC1 CMC2 CMKLR2 CMPK1 CMTM6 CMTM8 CMTR2 CNDP2 CNIH1 CNN2 CNOT10 CNOT2 CNOT8
CNPPD1 CNPY3 CNR2 CNST CNTLN COA5 COG6 COLGALT1 COMMD10 COMMD3 COMMD6 COMMD9 COMT COPG2 COPS3 COPS7A COPS7B COQ10A COQ9 CORO1A CORO1C COTL1 COX14 COX16 COX18
COX20 COX8A CPD CPEB2 CPEB3 CPEB4 CPED1 CPLX2 CPOX CPQ CPSF4L CPT2 CPXM1 CRACR2A CRADD CRCP CREB1 CREB3 CREM CRHR1 CRTAP CRYBB3 CRYL1 CS CSAD
CSE1L CSF1R CSF2RB CSK CSKMT CSNK1A1 CSNK1G1 CSNK1G3 CSNK2B CSTF2 CTBP2 CTBS CTCF CTDNEP1 CTF1 CTNNBL1 CTSC CTSG CTSS CTSZ CTTN CTU1 CTXN1 CUEDC1 CUEDC2
CUL3 CUL4B CUL7 CWC15 CWC22 CXCR2 CXCR3 CXXC1 CXXC5 CYB561A3 CYB5R1 CYB5R4 CYBA CYBRD1 CYP2E1 CYP4F3 CYP4F8 CYRIB CYTH4 CYTOR DAD1 DAGLA DANCR DAPP1 DAZAP1
DBF4B DBP DBR1 DCAF1 DCAF12 DCAF13 DCAF16 DCAF17 DCAF7 DCBLD1 DCLRE1B DCLRE1C DCP2 DCPS DCTN1 DCTN4 DCTN5 DCXR DDHD1 DDOST DDX17 DDX18 DDX20 DDX21 DDX24
DDX3X DDX50 DDX55 DDX59 DDX60L DEF6 DELE1 DENND1B DENND1C DENND2B DENND3 DENND4B DEPDC5 DEPDC7 DERL3 DET1 DFFA DGKG DGKZ DGUOK DHCR24 DHDDS DHRS9 DHX15 DHX34
DHX35 DHX36 DHX8 DHX9 DIAPH2 DIMT1 DISC1 DIXDC1 DLEU2 DMTF1 DMXL2 DNAAF5 DNAI2 DNAJA1 DNAJA2 DNAJB11 DNAJB13 DNAJB6 DNAJC13 DNAJC25-GNG10 DNAJC3 DNAJC5 DNAJC7 DNAJC9 DNAL4
DNASE1L1 DNASE2 DNM1L DNM2 DNMT1 DNMT3A DNTTIP1 DNTTIP2 DOCK11 DOCK2 DOCK5 DOCK8 DOK3 DOK7 DOP1A DPEP2 DPH6-DT DPP8 DQX1 DRC3 DRC4 DRC7 DSCR9 DTL DTX1
DUSP1 DUSP2 DUSP5 DUSP6 DYNC1I1 DYNC1I2 DYNC2I2 DYNLT2 DYNLT4 E2F1 E2F3 E2F4 E2F8 EAPP EBAG9 EBI3 EBNA1BP2 ECE1 ECE2 ECHDC1 ECI2 ECPAS EDARADD EEA1 EED
EEF2K EEIG2 EEPD1 EFCAB14 EFCAB5 EFCAB7 EFHD2 EFR3B EFTUD2 EGOT EHBP1 EHBP1L1 EHD1 EID1 EIF1B EIF2B1 EIF2B3 EIF2B5 EIF2S3 EIF3A EIF3D EIF3G EIF3K EIF3M EIF4A1
EIF4A3 EIF4B EIF4E2 EIF4EBP1 EIF4EBP2 EIF4ENIF1 EIF4G3 EIF5 EIF5A EIF6 EIPR1 ELF1 ELF4 ELK3 ELMO1 ELOA ELOC ELOVL1 ELOVL3 ELOVL5 ELOVL6 ELP2 ELP3 ELP5 EMC3
EMC9 EME2 EMG1 EMILIN2 EML2 EMP3 ENDOV ENO1-AS1 ENTR1 EP400 EPB41 EPHX3 EPN1 EPS8L1 ERAP2 ERBIN ERCC3 ERCC5 ERLIN2 ERP29 ERV3-1 ESCO1 ETAA1 ETF1 ETFA
ETFBKMT ETS2 ETV3L ETV5 EXD2 EXOC3L2 EXOC7 EXOSC1 EXOSC3 EXOSC4 EXOSC8 EXOSC9 EZR F11R F2RL3 F9 FABP6 FAF1 FAM110A FAM111A FAM120AOS FAM120B FAM120C FAM180B FAM204A
FAM20B FAM217B FAM219A FAM220A FAM227B FAM32A FAM50B FAM76B FAM86HP FAM90A1 FAM9C FANCG FANCI FARSB FASTKD1 FASTKD4 FBLN2 FBN2 FBRSL1 FBXL12 FBXL17 FBXL9P FBXO11 FBXO24 FBXO28
FBXO34 FBXO38 FBXW4 FBXW7 FBXW9 FCAR FCER1G FCER2 FCGR2A FCHO1 FCHO2 FCMR FCN1 FDXR FEN1 FER1L4 FERMT1 FERMT3 FES FGD2 FGF4 FGF5 FGFR1OP2 FGGY FGR
FIBP FKBP4 FLI1 FLII FLNC FLVCR2 FMNL1 FNBP4 FNTA FOS FOXD2 FOXN2 FOXO1 FOXP1 FPGT-TNNI3K FRAT1 FRAT2 FRMD8 FSCN3 FTL FUBP1 FUCA1 FUOM FURIN FUT6
FUT7 FUT8 FYB1 FYCO1 FYRD1 G2E3 G3BP1 G6PC3 GAB3 GABARAP GADD45A GAK GALE GALK1 GALNT3 GALNT4 GALNT7 GALR2 GAPT GAPVD1 GARIN1B GARS1 GAS6-AS1 GATA2 GATAD2A
GBA1 GBF1 GBGT1 GCAT GCC2 GCN1 GDPD5 GFM2 GGA1 GGCT GGPS1 GGT1 GHRL GIMAP4 GIMAP5 GIMAP6 GIMAP8 GIN1 GIT2 GJB6 GJC3 GLIPR1 GLIS3-AS1 GLRX GLS
GLT8D1 GLTP GLUD1 GLYCTK GM2A GMEB1 GMFG GMIP GMPPA GMPPB GMPR2 GNAI2 GNAI3 GNAT1 GNB2 GNG2 GNG5 GNL2 GOLGA1 GOLGA7 GOLGB1 GOLIM4 GOLPH3 GORAB GORASP2
GOT1 GP5 GPA33 GPBP1L1 GPC5 GPN1 GPN2 GPNMB GPR107 GPR108 GPR137B GPR137C GPR160 GPR162 GPR19 GPR55 GPR84 GPSM3 GPX3 GRAMD1C GRB2 GREB1 GRHPR GRIK3 GRIPAP1
GRSF1 GRWD1 GSK3B GSN GSTO1 GTF2A2 GTF2E2 GTF2F1 GTF2F2 GTF2H1 GTF2H4 GTF3A GTPBP10 GTPBP4 GTSF1 GUCY2D GUSBP1 GUSBP4 H2AC17 H3-3B H4C5 H4C9 HADHA HARBI1 HASPIN
HAT1 HAUS3 HAVCR2 HAX1 HCLS1 HCST HDAC2 HDDC2 HDDC3 HEATR3 HEBP2 HECTD1 HELZ2 HEPH HERC1 HERPUD1 HERPUD2 HES3 HEXA-AS1 HEXB HGF HGS HIGD2A HIGD2B HINT1
HIP1 HIPK1 HIVEP2 HK2 HK3 HLA-DMA HLA-DQA2 HMBOX1 HMGB1 HMGCS1 HMGN1 HNF1A-AS1 HNRNPA0 HNRNPC HNRNPD HNRNPF HNRNPH1 HNRNPH2 HNRNPL HNRNPLL HNRNPUL1 HNRNPUL2-BSCL2 HOMER1 HOOK3 HOPX
HOTAIRM1 HOTTIP HOXA1 HPS4 HPSE HRH1 HRH2 HS3ST3B1 HSBP1 HSD17B11 HSD3BP4 HSP90AA1 HSPA8 HSPB1 HSPBP1 HSPD1 HSPH1 HTR4 HTRA3 HTT HVCN1 IBA57 ICA1L ICAM1 ICAM3
ICE2 ID3 IDH3B IER2 IER5 IFIH1 IFIT2 IFITM1 IFITM2 IFNAR1 IFNGR2 IFT122 IFT88 IGF2BP1 IGF2BP3 IGF2R IGFBP2 IGFBP7 IGFLR1 IGSF3 IKBKB IKBKE IKBKG IKZF1 IKZF3
IKZF4 IL10 IL16 IL18BP IL18RAP IL1B IL1R2 IL21R IL27 IL4 IL6R IL7R ILK ILKAP IMP3 INAFM1 INCENP ING1 ING2 INPP5D INSIG1 INTS4 INTS6 INTS6L IPCEF1
IPO4 IPO8 IQCN IQGAP1 IQGAP2 IRAG2 IRAK1 IRAK4 IREB2 IRF2 IRF2BP1 IRF2BPL IRF3 IRF5 IRF7 ISG20 ITFG2 ITGA11 ITGA2B ITGA4 ITGA6 ITGA7 ITGAD ITGAL ITGAM
ITGAV ITGAX ITGB1BP2 ITGB7 ITIH1 ITM2B ITPA ITPK1 ITPR1 ITPRID2 IVNS1ABP JAK2 JAML JARID2 JDP2 JMJD1C JPX JSRP1 JUNB JUP KANK1 KANSL1-AS1 KAT2A KAT5 KATNAL1
KCNA7 KCNAB2 KCNC1 KCNG4 KCNJ18 KCNJ2-AS1 KCNN3 KCNQ5 KCTD17 KCTD21 KCTD6 KDM1A KDM2A KDM3B KDM4C KEAP1 KHDC4 KHK KHNYN KIAA0586 KIAA1191 KIAA1549 KIF18B KIF20B KIF3B
KIFC1 KIFC3 KLF10 KLF12 KLF13 KLF16 KLF7 KLHDC1 KLHDC10 KLHL22 KLHL27 KLHL28 KLHL33 KLHL36 KLHL42 KLHL9 KMT2B KNTC1 KPNA2 KPNA4 KPNA5 KPNB1 KPRP KRABD4 KRAS
KRCC1 KREMEN2 KRI1 KRT13 KRT71 L3MBTL2 LACTB LAIR1 LAMC1 LAMP1 LAMTOR2 LAPTM5 LARS1 LASP1 LAT2 LCE3A LCOR LCP1 LCP2 LDB1 LDB3 LDHB LEKR1 LEPROT LFNG
LGALS1 LGALS12 LGALS2 LGALS4 LGALS9 LGALS9C LGR5 LILRA4 LILRA5 LIMK1 LIN7A LINC00114 LINC00239 LINC00265 LINC00297 LINC00312 LINC00486 LINC00518 LINC00589 LINC00620 LINC00921 LINC01530 LIPK LLPH LMBR1
LMBR1L LMNA LMNB2 LMO4 LMTK2 LNX1 LOH12CR2 LPAR5 LPAR6 LPCAT1 LPCAT2 LPP LPXN LRCH1 LRG1 LRIG2 LRP10 LRRC25 LRRC45 LRRC46 LRRC8B LRRC8C-DT LRRC8D LRRFIP2 LRRK1
LRRK2 LRSAM1 LRTOMT LSM2 LSM4 LSM5 LST1 LTA4H LTBR LTC4S LUZP1 LY6K LYL1 LYN LYPD8 LYPLAL1 LYRM1 LYRM2 LYST LYZ LZTFL1 M6PR MAB21L1 MACC1 MAD2L1
MAGOHB MAK MAML2 MAN1A2 MAN1C1 MAN2B2 MANBA MANF MAP10 MAP1LC3B MAP1LC3B2 MAP2K3 MAP3K1 MAP3K14 MAP3K20 MAP3K21 MAP3K8 MAP4K3 MAP7 MAPK10 MAPK14 MAPK1IP1L MAPKAPK2 MAPKAPK3 MAPRE2
MARCKSL1 MARK2 MARVELD1 MAT2A MATCAP2 MATK MATR3 MB21D2 MBD4 MBD5 MBD6 MBNL1-AS1 MBNL3 MBTD1 MC1R MCAM MCCC1 MCFD2 MCL1 MCM3 MCM5 MCM7 MCOLN1 MCTP1 MCTS1
MDC1 MDH2 MED1 MED13L MED14 MED15 MED30 MED7 MED8 MEF2A MEF2D MEFV MEGF11 MEGF6 MEIS2 MEMO1 MEN1 MEPCE MERTK METAP1 METAP2 METTL23 METTL25B MFN2 MFNG
MFSD6 MGA MGAT1 MGAT2 MGAT4B MGAT5B MGRN1 MICA MICU2 MIER1 MIF MILR1 MINDY1 MIPEPP3 MIR1181 MIR1207 MIR1208 MIR1284 MIR142 MIR145 MIR148A MIR153-1 MIR1537 MIR155HG MIR181A2HG
MIR205HG MIR223 MIR23A MIR2467 MIR3124 MIR3145 MIR3150B MIR3154 MIR3155A MIR3155B MIR3160-2 MIR3175 MIR3190 MIR3649 MIR4257 MIR4310 MIR4437 MIR4453HG MIR4505 MIR4513 MIR4519 MIR4530 MIR4533 MIR4703 MIR4706
MIR4707 MIR4710 MIR4712 MIR4715 MIR4736 MIR4747 MIR4748 MIR4785 MIR4797 MIR4802 MIR5093 MIR5187 MIR5188 MIR5193 MIR548AD MIR5702 MIR638 MIR642B MIR718 MIR759 MIR99AHG MIS18BP1 MITF MKI67 MKKS
MKLN1 MLEC MLH1 MLKL MLLT10 MLLT6 MLST8 MLX MLXIP MMP16 MMP2 MMP25 MMRN2 MNAT1 MNDA MNT MOB1A MOB1B MON1B MORC3 MORF4L1 MORF4L2-AS1 MOSPD1 MPDU1 MPO
MPPE1 MR1 MRC2 MRFAP1 MRFAP1L1 MRPL1 MRPL17 MRPL24 MRPL27 MRPL42 MRPL44 MRPL49 MRPL53 MRPL58 MRPS10 MRPS18B MRPS18C MRTFA MS4A14 MS4A4A MS4A6A MS4A7 MSANTD2 MSH3 MSL1
MSL2 MSL3 MSRB1 MSTO1 MT1H MTERF1 MTF1 MTFR1L MTFR2 MTHFD2 MTIF3 MTMR14 MTMR4 MTMR6 MTMR9LP MTPN MUS81 MX2 MXD4 MYADM MYBBP1A MYBPH MYBPHL MYD88 MYH11
MYH15 MYH9 MYL12B MYL6 MYLK4 MYNN MYO1G MYO5A MYOF MZF1 MZT1 N4BP1 N4BP2 NAA60 NAALADL1 NAB2 NACA NAGA NAIF1 NAMPT NANS NAP1L4 NAT1 NAV1 NBEAL2
NBPF1 NBR1 NCAM1 NCAPH NCEH1 NCF2 NCF4 NCK1 NCKAP1L NCOR2 NCSTN NDC1 NDFIP2 NDUFA13 NDUFA2 NDUFA7 NDUFAF3 NDUFB6 NDUFB9 NDUFV1 NDUFV3 NEAT1 NEK3 NEK6 NEMF
NEMP2 NF1 NFAM1 NFATC4 NFE2L2 NFIC NFKB1 NFKB2 NFKBIA NFKBIL1 NFYC NGDN NGFR NGLY1 NGRN NHP2 NHSL3 NIBAN1 NIBAN2 NIBAN3 NIF3L1 NIFK NIP7 NIPBL NIPSNAP1
NIT2 NKG7 NLGN3 NLN NLRC4 NLRP12 NLRP3 NME1-NME2 NME2 NOA1 NOD1 NOL11 NOL12 NOL3 NOL6 NOL7 NOP53 NOS3 NOSIP NPAS1 NPBWR2 NPEPPS NPFF NPPC NR1D2
NR2F2 NR3C1 NRARP NRBF2 NRDC NRGN NRM NRSN2 NSD1 NSFL1C NT5C3A NT5DC1 NT5M NTNG2 NTS NTSR1 NUCB1 NUDT13 NUDT15 NUDT17 NUDT19 NUDT3 NUP153 NUP155 NUP160
NUP214 NUP35 NVL NXF1 NXPE3 OAS1 OAS3 OAZ1 OCSTAMP ODAD1 ODAD4 ODF2 ODF4 OGFOD2 OGFR OLA1 OLIG1 OMA1 OPA1 OR10J3 OR11G2 OR1D5 OR1F2P OR2AE1 OR52I1
OR52W1 OR6P1 ORAI3 ORC4 OS9 OSBPL11 OSBPL2 OSCAR OSGEPL1 OSGIN1 OSGIN2 OSM OSTF1 OTOA OTOP2 OTUB1 OTUD6B OTULIN OXA1L OXER1 OXLD1 OXR1 OXSR1 P2RX1 P2RX5
P2RY11 P2RY13 P2RY14 P2RY6 P3H3 PAAF1 PABPC1 PACC1 PACSIN2 PADI2 PAFAH1B2 PAIP2 PAK2 PALD1 PAN3 PANK2 PANK3 PAPOLA PAQR7 PARP11 PARP4 PARP8 PARVB PARVG PATZ1
PAX6 PBX2 PCAT4 PCBD2 PCBP2 PCCA-AS1 PCDH12 PCDHGB1 PCED1A PCED1B PCF11 PCK2 PCLAF PCM1 PCMT1 PCNP PCNX1 PCNX4 PCOLCE-AS1 PCSK7 PCYOX1L PCYT1A PDCD10 PDCD6 PDE4A
PDIA3 PDIA5 PDLIM2 PDSS2 PDXP PDYN PEA15 PECAM1 PELI2 PELI3 PER2 PES1 PET100 PEX26 PEX6 PEX7 PFDN5 PGAM1 PGAM5 PGAP3 PGBD5 PGGT1B PGK1 PGPEP1L PGS1
PHC2 PHEX PHF14 PHF20 PHF23 PHGDH PHIP PHLDA2 PHOSPHO1 PHPT1 PHTF1 PI16 PI4K2A PIAS1 PIBF1 PICALM PIGF PIGO PIGS PIGZ PIK3AP1 PIK3CD PIK3CG PIK3R1 PIK3R3
PIK3R4 PIK3R5 PILRA PIM3 PIN4 PIP4P1 PIPOX PISD PITPNM1 PITRM1 PIWIL4 PKIB PKM PKN1 PLA2G2C PLAGL1 PLAU PLCB2 PLCG2 PLD4 PLEC PLEK PLEKHA4 PLEKHF1 PLEKHG1
PLEKHG3 PLEKHG4 PLEKHO2 PLK1 PLOD1 PLPP6 PLPPR3 PLSCR1 PLXDC1 PLXNA2 PLXNB1 PLXNC1 PMFBP1 PML PMVK PNISR PNKP PNP PNPLA4 PNPLA8 POC5 PODXL2 POGZ POLD1 POLD4
POLG POLQ POLR1D POLR1G POLR2G POLR3B POLR3C POLR3D POLR3GL POM121 POM121C POMP PON2 POP4 POR PPARA PPBP PPCDC PPCS PPFIA1 PPFIBP1 PPIB PPIG PPIL2 PPM1B
PPM1G PPM1M PPP1CB PPP1CC PPP1R11 PPP1R12C PPP1R14B PPP1R15A PPP1R18 PPP1R7 PPP1R9B PPP2R1A PPP2R5A PPP2R5C PPP3R1 PPP4C PPP4R3B PPRC1 PQBP1 PRAM1 PRAME PRB2 PRCP PRDM1 PRDM10-DT
PRDM2 PRDM4 PRG3 PRIM2 PRKAA1 PRKAB1 PRKAG1 PRKAG2 PRKAG2-AS1 PRKAR1A PRKCB PRKCD PRKD2 PRL PROCA1 PROCR PROP1 PRORSD1P PROS1 PROX2 PRP4K PRPF4 PRPH PRPS1 PRR14L
PRR15 PRR15L PRR3 PRRC2C PRRX1 PRSS36 PRTN3 PRUNE1 PSAP PSD4 PSEN1 PSIP1 PSMA4 PSMB3 PSMB4 PSMB5 PSMB8 PSMC3IP PSMC5 PSMD13 PSMD4 PSMD6 PSMD7 PSME3IP1 PSTPIP1
PTAFR PTBP3 PTCH1 PTDSS1 PTGER4 PTGR2 PTGS1 PTK2B PTK6 PTP4A2 PTPN1 PTPN12 PTPN18 PTPN2 PTPN22 PTPN23 PTPN4 PTPN6 PTPN7 PTPRC PTPRCAP PTPRH PTRH2 PTX3 PUM3
PURB PXN PYCARD PYGL PYM1 PYROXD1 QPRT QRFP QRICH1 QSOX1 QTMAN RAB11FIP1 RAB17 RAB18 RAB1A RAB1B RAB20 RAB2A RAB32 RAB33A RAB37 RAB3GAP2 RAB5A RAB5C RAB6C
RAB7A RAB8A RAB8B RABGEF1 RABL2B RAC1 RAC2 RAD1 RAD23B RAD51C RAD52 RAET1G RALB RALGDS RAMAC RANBP2 RANBP9 RANGAP1 RAPGEF3 RAPGEF6 RARS2 RASAL3 RASGRP2 RASGRP4 RASSF1
RASSF2 RASSF5 RASSF8 RB1 RBBP4 RBL2 RBM14 RBM25 RBM3 RBM34 RBM38 RBMS3 RBP3 RBPJ RBPMS2 RCAN1 RCC2 RCOR3 REEP5 REL-DT RELL1 RELT REPIN1 RER1 RESP18
RETN RETREG2 RFC1 RFC4 RFC5 RFTN1 RFX8 RFXANK RGL2 RGS1 RGS10 RGS14 RGS18 RGS19 RGS2 RGS3 RHOBTB3 RHOG RHOJ RIC8A RILPL2 RIN3 RINL RINT1 RIOK2
RMI1 RMND1 RMRP RNASE2 RNASE3 RNASE6 RNASEH1-DT RNF111 RNF114 RNF125 RNF13 RNF14 RNF145 RNF166 RNF167 RNF168 RNF169 RNF19A RNF20 RNF216-IT1 RNF38 RNF4 RNGTT RNPEP RNU11
RNU6-53P RNU6ATAC ROCK2 ROPN1L RP2 RPA2 RPAP3 RPE RPL13 RPL15 RPL18A RPL22 RPL22L1 RPL26 RPL27 RPL27A RPL28 RPL35 RPL36A RPL37 RPL37A RPL38 RPL41 RPL6 RPL7
RPL9 RPP25L RPRD2 RPS11 RPS13 RPS15 RPS18 RPS19 RPS19BP1 RPS21 RPS25 RPS27A RPS3 RPS3A RPS6 RPS6KA1 RPS6KC1 RRAGD RREB1 RRM2B RRP12 RRP7A RSBN1 RSL1D1 RSL24D1
RSPH3 RTCA RTL5 RTN4 RTTN RUBCN RUFY1 RUFY4 RUNX1 RUNX1-IT1 RUSC1 RUVBL1 RWDD3 RXRB S100A11 S100A2 S100A4 S100A8 S100A9 S100B S100P S100Z S1PR4 SAFB2 SAMD10
SAMD8 SAMSN1 SAP30L SARNP SART3 SASH3 SASS6 SAT1 SATB2 SBDSP1 SBF2-AS1 SCAF11 SCAMP1 SCAMP3 SCAMP5 SCARA5 SCARB1 SCARNA2 SCFD2 SCG3 SCIMP SCLT1 SCLY SCN5A SCNM1
SCP2 SCRT2 SDC2 SDHAF1 SDHAF3 SDHC SDS SEC11A SEC14L1 SEC22B SEC23IP SEC24A SEC24B SEC24C SECISBP2L SELPLG SEMA4B SEMA5B SEMA7A SENCR SENP5 SENP7 SERINC1 SERINC5 SERP1
SERPINB1 SERPINH1 SET SETD7 SETDB1 SETDB2 SETX SEZ6L SEZ6L2 SF1 SF3B1 SF3B4 SFI1 SFR1 SFT2D3 SFXN3 SGO1 SGO2 SGTA SH2B2 SH2B3 SH2D3C SH3BGR SH3BGRL3 SH3BP1
SH3BP2 SH3TC1 SHISAL1 SHKBP1 SHOC2 SHQ1 SIGLEC10 SIGLEC12 SIGLEC17P SIGLEC5 SIGLEC6 SIPA1 SIPA1L3 SIRAL2 SIRPB1 SIRPB2 SIRPG SIX3 SKIC2 SKIC8 SLA2 SLAIN1 SLAMF6 SLAMF7 SLC12A2
SLC12A4 SLC12A6 SLC12A9 SLC15A3 SLC16A2 SLC16A3 SLC16A5 SLC17A5 SLC17A9 SLC1A1 SLC1A4 SLC1A5 SLC22A15 SLC25A12 SLC25A15 SLC25A16 SLC25A23 SLC25A28 SLC25A30 SLC25A33 SLC25A34 SLC25A45 SLC26A6 SLC27A3 SLC29A2
SLC2A5 SLC30A6 SLC30A9 SLC35A5 SLC35B2 SLC35B3 SLC36A1 SLC38A10 SLC39A11 SLC39A13 SLC39A8 SLC43A1 SLC43A3 SLC44A2 SLC49A4 SLC4A3 SLC4A4 SLC4A8 SLC50A1 SLC5A10 SLC60A2 SLC67A1 SLC67A2 SLC6A6 SLC7A6OS
SLC7A7 SLC8A1 SLF1 SLF2 SLFN13 SLK SLTM SMAD2 SMAP2 SMARCA2 SMARCA4 SMARCAL1 SMARCD2 SMC5 SMCR8 SMG7 SMUG1 SMURF2 SNAP23 SNAPC5 SNF8 SNHG11 SNHG6 SNN SNORA21
SNORA38 SNORA80B SNORD17 SNORD35B SNORD43 SNORD49B SNORD50B SNORD58B SNORD59A SNORD84 SNRNP35 SNRNP48 SNRPD2 SNRPD3 SNTB2 SNUPN SNX10 SNX17 SNX2 SNX22 SNX3 SNX30 SNX6 SNX8 SOCS4
SON SORD SP100 SP110 SP3 SPAST SPATC1 SPCS3 SPEG SPEN SPHK2 SPI1 SPINK9 SPN SPNS3 SPP1 SPPL2A SPR SPRED1 SPRED2 SPRTN SPRY1 SPRY2 SPRYD7 SPTAN1
SPTLC1 SPTLC3 SQLE SRA1 SRCAP SRD5A1 SREBF1 SRF SRFBP1 SRP72 SRRT SRSF10 SRSF4 SRSF7 SRSF8 SSBP1 SSH3 ST20-MTHFS ST6GALNAC4 ST8SIA4 STAG2 STAM2 STAMBP STAMBPL1 STAP1
STARD3 STARD3NL STAT2 STAT6 STAU1 STEAP3 STK11 STK11IP STK16 STK38 STK38L STK4 STK40 STOM STOML1 STOML2 STRA6 STRADA STT3B STX10 STX11 STX12 STX16-NPEPL1 STX18-AS1 STX5
STYXL2 SUCO SULT6B1 SUMF1 SUMO1 SUMO1P1 SUN2 SUPT4H1 SWI5 SYAP1 SYK SYN2 SYNCRIP SYS1 SYT11 SYTL1 SYTL3 SZRD1 TACC1 TACC3 TADA2A TAF10 TAF13 TAF15 TAF5
TAF6L TAF7 TAGAP TALDO1 TANK TAX1BP1 TBC1D1 TBC1D10B TBC1D10C TBC1D17 TBC1D25 TBC1D4 TBC1D8 TBCC TBCCD1 TBKBP1 TBXAS1 TCEANC TCEANC2 TCHP TCIRG1 TCOF1 TCP1 TCP11 TDG
TDP1 TDRD3 TEC TENT2 TENT5A TENT5B TEP1 TESPA1 TEX30 TFAM TFAP4 TFCP2L1 TFEC TFF1 TFG TGDS TGFA TGIF2 TGOLN2 TGS1 THAP1 THAP2 THAP9 THOC6 THUMPD3
TICAM2 TIFA TIGD3 TIMM10 TIMM10B TIMM17A TIMM8A TIMM8B TIMP3 TIPE1 TIRAP TLK1 TLN1 TLNRD1 TLR1 TLR4 TLR6 TLR9 TM2D1 TM2D3 TM6SF1 TM9SF1 TM9SF2 TMA16 TMBIM4
TMBIM6 TMC8 TMCC1 TMCO1 TMCO4 TMED3 TMED5 TMED9 TMEM102 TMEM119 TMEM123 TMEM126B TMEM131L TMEM154 TMEM156 TMEM164 TMEM165 TMEM168 TMEM169 TMEM174 TMEM184C TMEM187 TMEM191C TMEM192 TMEM202
TMEM216 TMEM234 TMEM235 TMEM255B TMEM33 TMEM37 TMEM39A TMEM87B TMEM91 TMEM9B TMOD2 TMOD3 TMOD4 TMPO TMPPE TMPRSS11D TMPRSS6 TMSB10 TMT1A TMX1 TNF TNFAIP8 TNFRSF1A TNFRSF1B TNFSF10
TNFSF13 TNFSF13B TNFSF14 TNFSF9 TNIP1 TNK2 TNNC1 TNNI2 TNNI3 TNPO1 TNPO2 TNPO3 TNRC18 TNS2 TOB2 TOPBP1 TOR1AIP1 TOR1B TOR2A TOR4A TOX4 TP53BP1 TPCN2 TPD52L2 TPH2
TPM1 TPM2 TPM3 TPP2 TPRN TRAF1 TRAF3 TRAF3IP3 TRAF7 TRAFD1 TRAK2 TRAM1 TRAPPC10 TRAPPC11 TRAPPC12 TRAPPC3 TRAPPC5 TRAPPC6B TRAPPC8 TRAPPC9 TREML2 TRIAP1 TRIB1 TRIB3 TRIM13
TRIM25 TRIM28 TRIM31 TRIM33 TRIM34 TRIM38 TRIM41 TRIM52 TRIM72 TRIM8 TRIP10 TRIP6 TRMT10A TRMT112 TRMT2A TRMT6 TRNT1 TRPM2 TRPT1 TRPV2 TRRAP TRUB1 TSC22D3 TSC22D4 TSEN34
TSEN54 TSG101 TSHR TSHZ1 TSLIG1 TSNAX-DISC1 TSNAXIP1 TSPAN1 TSPAN15 TSPAN32 TSPAN4 TSPOAP1-AS1 TST TSTD3P TTC1 TTC14 TTC32 TTC9C TTL TTLL1 TTLL13 TTLL4 TTYH2 TTYH3 TUBA1C
TUBA4B TUBA8 TUBB TUBB3 TUBGCP3 TUSC2 TUT1 TUT7 TVP23B TWF1 TXLNA TXN2 TXNDC11 TXNIP TXNL4B TXNRD3 TYK2 TYROBP U2AF1L4 UBAC2 UBAP1 UBAP2 UBAP2L UBC UBE2D3
UBE2E1 UBE2G1 UBE2S UBE3C UBE4A UBP1 UBQLN1 UBR2 UBR7 UBTD1 UBXN1 UBXN6 UBXN8 UCHL5 UCP2 UFC1 UFL1 UFM1 UGGT1 UGT3A1 UHRF2 ULK4 UMODL1 UNC45A UNC93B1
UNK UPF2 UPF3A UPP1 UPRT USE1 USF1 USP12 USP15 USP16 USP20 USP3 USP32 USP39 USP4 UTP23 UTP25 UTP3 UVRAG VAC14 VAMP2 VAMP3 VAMP5 VAMP8 VARS1
VASP VAV1 VENTXP1 VGLL4 VILL VIPR1 VIRMA VKORC1 VNN1 VNN2 VPS13B VPS26A VPS26C VPS29 VPS36 VPS37C VPS39 VPS45 VPS4A VPS4B VPS54 VPS72 VPS8 VTA1 VTN
VWA3B WASH3P WASHC2C WASHC4 WASHC5 WBP2 WDFY3-AS2 WDR25 WDR37 WDR43 WDR53 WDR55 WDR70 WDR81 WDR86 WDR89 WDR90 WDSUB1 WDTC1 WFDC10A WIPF1 WIPI2 WNK1 WNT10B WNT5B
WT1 XIAP XKR7 XPO1 XRN2 XXYLT1 YARS1 YBEY YBX1 YEATS2 YES1 YIF1B YJEFN3 YPEL3 YTHDF3 YWHAB YWHAZ ZBED11 ZBTB1 ZBTB12 ZBTB16 ZBTB32 ZBTB37 ZBTB45 ZBTB5
ZBTB6 ZBTB7A ZC3H10 ZC3H11A ZC3H13 ZC3H7A ZC3H7B ZC3H8 ZCCHC8 ZDHHC17 ZDHHC5 ZFAND2A ZFAND3 ZFAND5 ZFAT ZFP64 ZFX ZFYVE1 ZFYVE19 ZFYVE26 ZGPAT ZKSCAN4 ZKSCAN5 ZMAT3 ZMYND19
ZMYND8 ZNF114 ZNF121 ZNF140 ZNF142 ZNF16 ZNF160 ZNF169 ZNF175 ZNF182 ZNF184 ZNF189 ZNF195 ZNF212 ZNF213 ZNF221 ZNF224 ZNF225 ZNF226 ZNF227 ZNF234 ZNF235 ZNF24 ZNF248 ZNF267
ZNF274 ZNF280C ZNF318 ZNF333 ZNF335 ZNF33A ZNF341 ZNF35 ZNF350 ZNF362 ZNF366 ZNF384 ZNF385A ZNF395 ZNF397 ZNF41 ZNF430 ZNF438 ZNF44 ZNF441 ZNF443 ZNF45 ZNF451 ZNF460 ZNF473
ZNF48 ZNF484 ZNF490 ZNF496 ZNF497 ZNF512 ZNF518A ZNF543 ZNF557 ZNF564 ZNF569 ZNF580 ZNF584 ZNF598 ZNF641 ZNF646 ZNF653 ZNF655 ZNF668 ZNF670-ZNF695 ZNF672 ZNF674 ZNF675 ZNF680 ZNF684
ZNF692 ZNF695 ZNF700 ZNF708 ZNF736 ZNF74 ZNF766 ZNF768 ZNF77 ZNF780A ZNF786 ZNF788P ZNF789 ZNF799 ZNF800 ZNF804A ZNF808 ZNF81 ZNF83 ZNF846 ZNF862 ZNF92 ZNF93 ZNHIT1 ZRANB2-DT
ZSCAN20 ZSCAN31 ZSWIM6 ZSWIM8 ZUP1 ZWILCH
